Cdc42 GTPase complex
Nakaseomyces glabratus CBS 138, Gene Ontology annotations

A protein complex formed by the association of the small GTPase Cdc42 with additional proteins. In Schizosaccharomyces the complex contains the Cdc42, Ras1, Scd1, Scd2, andShk1 proteins, and functions in the Ras1-Scd GTPase signaling pathway.

Identifier: GO:0071521
Synonyms: Ras1-Scd1-Scd2-Cdc42-Shk1 complex
Parent terms: is a intracellular protein-containing complex; is a GTPase complex
Aspect: cellular component
Evidence codes: IEA electronic annotation

Genes annotated directly (3):
- CAGL0C00517g: part of, IEA
- CAGL0M10153g: part of, IEA
- CAGL0F05269g: part of, IEA
